MHC class II protein complex assembly
Sus scrofa, Gene Ontology annotations

The aggregation, arrangement and bonding together of a set of components to form an MHC class II protein complex.

Identifier: GO:0002399
Parent terms: is a MHC protein complex assembly
Child terms with annotated genes: peptide antigen assembly with MHC class II protein complex (8)
Aspect: biological process
Evidence codes: IEA electronic annotation

Genes annotated directly (1):
- SLA-DMB (swine leukocyte antigen complex, class II, DM beta): involved in, IEA

Further genes annotated to more specific terms (7):
- SLA-DMA (swine leukocyte antigen complex, class II, DM alpha)
- SLA-DQB1 (swine leukocyte antigen complex, class II, DQ beta 1)
- P15981
- P15980
- HLA-DOB
- B2M (beta-2-microglobulin)
- P15983
